cellular response to oxygen-containing compound
Sus scrofa, Gene Ontology annotations

Any process that results in a change in state or activity of a cell (in terms of movement, secretion, enzyme production, gene expression, etc.) as a result of an oxygen-containing compound stimulus.

Identifier: GO:1901701
Synonyms: cellular response to oxygen molecular entity
Parent terms: is a cellular response to chemical stimulus; is a response to oxygen-containing compound
Child terms with annotated genes: cellular response to reactive oxygen species (52); cellular response to trichostatin A (1); cellular response to sterol (10); cellular response to methionine (3); cellular response to lipopolysaccharide (85); cellular response to lipoteichoic acid (3); cellular response to peptidoglycan (3); cellular response to muramyl dipeptide (8); cellular response to L-leucine (12); cellular response to carbon dioxide (2); cellular response to retinoic acid (22); cellular response to vitamin D (7); cellular response to cocaine (3); cellular response to ATP (6); cellular response to cAMP (23); cellular response to cGMP (6); cellular response to carbohydrate stimulus (27); cellular response to peptide hormone stimulus (119); cellular response to estradiol stimulus (17); cellular response to fatty acid (7); cellular response to triglyceride (1); cellular response to hydroperoxide (2); cellular response to heparin (2); cellular response to nitric oxide (3); cellular response to catecholamine stimulus (28); cellular response to sodium dodecyl sulfate (1); cellular response to dithiothreitol (1); cellular response to cytochalasin B (1); cellular response to glutathione (1); cellular response to alcohol (34); cellular response to aldehyde (13); cellular response to ketone (29); cellular response to bile acid (3); cellular response to L-arginine (2); cellular response to arsenite(3-) (1); cellular response to arsenite ion (2); cellular response to serotonin (1); cellular response to glycoprotein (2); cellular response to amyloid-beta (20); cellular response to bleomycin (2); cellular response to acetylcholine (33); cellular response to flavonoid (1)
Aspect: biological process
Further genes annotated only to more specific terms: 493
Evidence codes: IEA electronic annotation

Genes annotated directly: involved in, IEA (12):
- ABL1 (ABL proto-oncogene 1, non-receptor tyrosine kinase)
- ADCY3 (adenylate cyclase 3)
- ATM (ATM serine/threonine kinase)
- ICAM1 (intercellular adhesion molecule 1)
- IGF1R (insulin like growth factor 1 receptor)
- INPP5K (inositol polyphosphate-5-phosphatase K)
- INS (insulin)
- P2RY6 (pyrimidinergic receptor P2Y6)
- PARK7 (Parkinsonism associated deglycase)
- PARP1 (poly(ADP-ribose) polymerase 1)
- TNFAIP3 (TNF alpha induced protein 3)
- TRAF6 (TNF receptor associated factor 6)
